hsa-let-7e-3p
Homo sapiens, DIANA-TarBase v9

Targets supported by HITS-CLIP (478):
ABCC10, ABCC4, ABCG2, ABI2, ACSL3, ACTN4, ACTR2, ADCY3, AFF4, AFTPH, AGBL5, AKAP13, ANAPC7, ANGPTL2, ANO4, AP3S1, APBA1, AREG, ARHGAP11A-SCG5, ARHGAP32, ARHGEF12, ARHGEF7, ARL8B, ASAH1, ASAP2,
ASB2, ASB6, ASH1L, ATAD2, ATCAY, ATP8A1, ATRNL1, ATXN7, B3GALNT2, BAZ1A, BBS7, BBX, BMPR2, BRD3, BRD4, BTBD1, BTBD3, C6orf62, C8orf88, CABIN1, CACHD1, CACNA1S, CACNB2, CALU, CAMK1D,
CAND1, CASC3, CASD1, CASK, CBFA2T3, CBX3, CCAR1, CCDC141, CCDC71L, CCDC85A, CCNE2, CCT6A, CDC23, CDC27, CDK11A, CEP152, CHD8, CHMP1B, CHP1, CKAP2, CKAP5, CLDN7, CLIC1, CLPTM1L, CLTC,
CNBP, CNIH1, CNNM1, CNTN1, COBL, CPEB2, CPSF3, CREBBP, CS, CSMD1, CSMD3, CTR9, CTSC, CTTN, CTTNBP2NL, CXCR4, CXXC5, CYP26B1, DAAM2, DCAF7, DCAF8, DCTPP1, DDHD2, DDX28, DEDD2,
DGKH, DGKI, DIS3, DISP2, DNAJA1, DNAJB1, DNAJC13, DNM1, DOCK5, DPP6, DR1, DUS1L, DUSP6, DVL3, DYNC1I2, DYNLL2, DYRK1A, ECPAS, EGLN1, EIF2AK3, ELP2, EMILIN1, ENC1, ENSG00000258465, ENSG00000283761,
ENSG00000285542, ENSG00000287856, ENSG00000288520, ENSG00000288841, ENSG00000290183, EP300, EPAS1, EPB41L1, EPHA4, EPHA6, EPS8, ESYT1, ETNK1, EXOC4, FAM199X, FAM219A, FANCA, FASTKD1, FEN1, FERMT2, FGF9, FHL1, FLNB, FMNL2, FMR1,
FOCAD, FOSL2, FOXO3, FSCN1, FUBP1, FUBP3, FZD3, FZD6, GABRA1, GAD2, GALNT7, GAN, GCA, GHITM, GLMN, GLTP, GNA13, GNAQ, GOLT1B, GOSR1, GPHN, GPR180, GRHL1, GRIN2B, GRSF1,
GSTM3, H2BC12, H2BC12L, H2BC14, H2BC15, H2BC6, H2BC7, H2BC8, H2BC9, HACD2, HACE1, HDLBP, HERC1, HIPK2, HIPK3, HMG20A, HMGCS1, IBTK, ICE1, ID4, IFT74, IFT81, IGSF8, ILK, ING1,
INPP4A, INPP5A, INTS7, IPCEF1, IQGAP1, IRAK4, IRX3, ITFG2, ITGA2, ITGA6, JAG2, JARID2, KAT6A, KBTBD8, KCMF1, KCNA3, KIF13A, KIF1B, KIF21A, KLF12, KLHL27, KMT5B, LARGE1, LBR, LDLR,
LENG9, LOC128031833, LONP1, LRP1, LRP12, LRRC7, LRRTM1, LSM14A, LTA4H, LTAP1, MACIR, MAFB, MAL2, MAML3, MAP2, MAP3K12, MAP3K4, MAPK14, MAPKAPK5, MBNL1, MBNL2, MCCC1, MET, MID1IP1, MINK1,
MKRN1, MLF2, MORC3, MPHOSPH8, MRPL9, MTM1, MTSS1, MYCBP2, MYO6, MYO9A, NAV1, NBEAL1, NCBP1, NCBP3, NCEH1, NCLN, NCOA3, NCOA4, NEO1, NF1, NFAT5, NKAPD1, NOG, NPAT, NR2F2,
NR3C1, NRIP1, NSD3, NUDT6, NUP153, NYAP2, OCRL, OGFRL1, OLFM1, ORC6, OSBP, OTUD7B, PAFAH1B1, PAG1, PANK3, PBRM1, PBX3, PCDHAC2, PCGF5, PCLO, PCMTD1, PDE1C, PDIA4, PDS5B, PDXDC1,
PDZD2, PEX13, PEX14, PHAF1, PHF8, PITPNA, PJA2, PLCXD3, PLD5, PLEKHB1, PMAIP1, PPP1CB, PPP1CC, PPP1R16B, PPP2R5E, PPP3CA, PPT1, PRICKLE1, PRKACB, PRKCA, PRPF38B, PRPF6, PRPF8, PRRC2B, PRTG,
PSIP1, PSMD5, PTBP3, PTCD3, PUM2, QKI, RAB18, RAB5A, RAB6A, RABEP1, RAPGEF5, RASA1, RBBP7, RBM12, RBM12B, RBM27, RC3H2, RCOR1, REV3L, RFC3, RHOB, RHOT1, RICTOR, RIMKLB, RLIM,
RNF152, RNF26, RNF40, RNGTT, RORA, RPL13, RPL23A, RPL5, SASH1, SCG5, SEC23IP, SEC24D, SECISBP2, SECISBP2L, SEMA5A, SERINC1, SERP1, SH3BGRL2, SH3GLB1, SHLD2, SIN3B, SLC16A1, SLC25A3, SLC25A4, SLC35F1,
SLC38A1, SLC41A3, SLC6A15, SLC71A1, SLITRK3, SLITRK5, SMAD4, SMAP1, SMARCA1, SMARCA4, SMARCAD1, SMG1, SMURF2, SNRNP200, SNX3, SORL1, SORT1, SOX4, SP1, SPATS2L, SPEF2, SPHKAP, SPOPL, SRP68, SRPRB,
SRRT, SRSF10, ST6GALNAC2, STIM2, STT3B, STX16, STX16-NPEPL1, STYX, SUMO2, SUSD6, SYT1, SYTL2, TAF3, TBC1D16, TBCB, TCEAL7, TCF7L2, TENM3, TET2, TET3, TFDP2, THUMPD3, TIE1, TIMP2, TLE4,
TLK1, TM2D3, TMED9, TMEM222, TMEM47, TMPO, TNFRSF21, TNIK, TOP2B, TRAM1, TRAPPC10, TRAPPC8, TRIM36, TRIM8, TRIO, TSC22D1, TST, TTYH2, UBE2C, UBE2D1, UBE2K, UBE2Q1, UBE4B, UBR3, UBR5,
USP12, USP22, USP36, USP54, VAPB, VPS13A, VPS13D, VPS41, XIAP, YARS1, YWHAB, YY1, ZBTB16, ZBTB20, ZBTB41, ZBTB44, ZDHHC17, ZFHX3, ZKSCAN1, ZMIZ1, ZNF207, ZNF24, ZNF263, ZNF292, ZNF302,
ZNF430, ZNF503, ZYG11B

Targets supported by HITS-CLIP, PAR-CLIP (9):
- AGPAT5 (1-acylglycerol-3-phosphate O-acyltransferase 5)
- BCL2L11 (BCL2 like 11)
- C6orf136 (chromosome 6 open reading frame 136)
- COPS2 (COP9 signalosome subunit 2)
- DHX9 (DExH-box helicase 9)
- GPATCH2 (G-patch domain containing 2)
- PURA (purine rich element binding protein A)
- SELENOT (selenoprotein T)
- SHOC2 (SHOC2 leucine rich repeat scaffold protein)

Targets supported by PAR-CLIP (82):
- ABCA1 (ATP binding cassette subfamily A member 1)
- ADH5 (alcohol dehydrogenase 5 (class III), chi polypeptide)
- ADNP (activity dependent neuroprotector homeobox)
- ATP8B1 (ATPase phospholipid transporting 8B1)
- BCAM (basal cell adhesion molecule (Lutheran blood group))
- BLCAP (BLCAP apoptosis inducing factor)
- CDKN1B (cyclin dependent kinase inhibitor 1B)
- CFAP97 (cilia and flagella associated protein 97)
- CHML (CHM like Rab escort protein)
- CTDSPL2 (CTD small phosphatase like 2)
- DDAH1 (dimethylarginine dimethylaminohydrolase 1)
- DENND1B (DENN domain containing 1B)
- DEPDC5 (DEP domain containing 5, GATOR1 subcomplex subunit)
- DIP2B (DIP2 acetate--CoA ligase B (putative))
- DKK1 (dickkopf Wnt signaling pathway inhibitor 1)
- DPP8 (dipeptidyl peptidase 8)
- DTL (denticleless E3 ubiquitin protein ligase adapter)
- DYNC2I2 (dynein 2 intermediate chain 2)
- EID1 (EP300 interacting inhibitor of differentiation 1)
- EIF4A1 (eukaryotic translation initiation factor 4A1)
- EIF4B (eukaryotic translation initiation factor 4B)
- ELFN2 (extracellular leucine rich repeat and fibronectin type III domain containing 2)
- ENTREP3 (endosomal transmembrane epsin interactor 3)
- ETF1 (eukaryotic translation termination factor 1)
- FBN1 (fibrillin 1)
- FBXO45 (F-box protein 45)
- FSTL1 (follistatin like 1)
- GANAB (glucosidase II alpha subunit)
- GGA3 (golgi associated, gamma adaptin ear containing, ARF binding protein 3)
- GLCE (glucuronic acid epimerase)
- GPR107 (G protein-coupled receptor 107)
- HCCS (holocytochrome c synthase)
- HECTD1 (HECT domain E3 ubiquitin protein ligase 1)
- HNRNPA1 (heterogeneous nuclear ribonucleoprotein A1)
- HNRNPH2 (heterogeneous nuclear ribonucleoprotein H2)
- IREB2 (iron responsive element binding protein 2)
- ITCH (itchy E3 ubiquitin protein ligase)
- ITGB8 (integrin subunit beta 8)
- KIF2A (kinesin family member 2A)
- KIF3C (kinesin family member 3C)
- LPL (lipoprotein lipase)
- MAP2K4 (mitogen-activated protein kinase kinase 4)
- MCL1 (MCL1 apoptosis regulator, BCL2 family member)
- MED13 (mediator complex subunit 13)
- MGA (MAX dimerization protein MGA)
- MIMS1 (mitochondrial inner membrane structural 1)
- MLLT10 (MLLT10 histone lysine methyltransferase DOT1L cofactor)
- MRPL49 (mitochondrial ribosomal protein L49)
- MT-CO2 (mitochondrially encoded cytochrome c oxidase II)
- NCAPD2 (non-SMC condensin I complex subunit D2)
- NCAPD3 (non-SMC condensin II complex subunit D3)
- NCKAP1L (NCK associated protein 1 like)
- PAN3 (poly(A) specific ribonuclease subunit PAN3)
- PFKFB4 (6-phosphofructo-2-kinase/fructose-2,6-biphosphatase 4)
- PHF10 (PHD finger protein 10)
- POU2F1 (POU class 2 homeobox 1)
- RAB14 (RAB14, member RAS oncogene family)
- RAD21 (RAD21 cohesin complex component)
- RNF11 (ring finger protein 11)
- RNF111 (ring finger protein 111)
- RO60 (Ro60, Y RNA binding protein)
- RUVBL1 (RuvB like AAA ATPase 1)
- SAMD8 (sterile alpha motif domain containing 8)
- SBNO1 (strawberry notch homolog 1)
- SESN3 (sestrin 3)
- SLC31A1 (solute carrier family 31 member 1)
- SMARCD1 (SWI/SNF related BAF chromatin remodeling complex subunit D1)
- SRI (sorcin)
- SRSF8 (serine and arginine rich splicing factor 8)
- TNS1 (tensin 1)
- TOB1 (transducer of ERBB2, 1)
- TOB2 (transducer of ERBB2, 2)
- TRUB1 (TruB pseudouridine synthase family member 1)
- TTC14 (tetratricopeptide repeat domain 14)
- UBR7 (ubiquitin protein ligase E3 component n-recognin 7)
- UQCRB (ubiquinol-cytochrome c reductase binding protein)
- USP5 (ubiquitin specific peptidase 5)
- VCPIP1 (valosin containing protein interacting protein 1)
- WDR74 (WD repeat domain 74)
- WTAP (WT1 associated protein)
- ZC3HAV1 (zinc finger CCCH-type containing, antiviral 1)
- ZCCHC3 (zinc finger CCHC-type containing 3)
